Organism: Saccharomyces cerevisiae S288C
Source: Alliance of Genome Resources disease annotations
Evidence codes: IEA electronic annotation

Associated genes (2):
- RPS19A (40S ribosomal protein eS19 RPS19A): implicated via orthology, IEA based on RPS19 (Hsa)
- RPS19B (40S ribosomal protein eS19 RPS19B): implicated via orthology, IEA based on RPS19 (Hsa)

Disease: Diamond-Blackfan anemia 1
A Diamond-Blackfan anemia that has material basis in heterozygous mutation in the RPS19 gene on chromosome 19q13.2.
Identifier: DOID:0111895
Synonyms: DBA1; RPS19-related Diamond-Blackfan anemia
Parent terms: is a autosomal dominant disease; is a Diamond-Blackfan anemia
